Disease: Glycogen storage disease with severe cardiomyopathy due to glycogenin deficiency
Species: Homo sapiens
Database: Orphanet rare diseases and associated genes
Description: A rare autosomal recessive glycogen storage disease characterized by severe cardiomyopathy and cardiac dilatation potentially progressing to heart failure requiring transplantation. Cardiomyocytes show large inclusions of storage material consistent with polyglucosan. Clinical evidence of skeletal muscle involvement is usually absent.
Identifier: ORPHA:263297
Parent terms: is a Glycogen storage disease; is a Muscular glycogenosis

Associated genes (1):
- GYG1 (glycogenin 1): disease-causing germline mutation(s), PMID:20357282
